FADD-related immunodeficiency ORPHA:306550
Homo sapiens, Enrichr library Orphanet Augmented 2021

Set type: genes associated with a disease
Resource: http://www.orphadata.org/

Genes (101):
ADPRS APEX2 APRT ARMC7 ASF1B ATG101 BAK1 BAX BCL2L12 BLOC1S4 BORCS6 BRMS1 C11orf98 C6orf47 CCDC137 CCNQ CDCA4 CHCHD1 CLIC1 CLP1 COMMD5 CTU1 DCTPP1 DDX28 DNTTIP1
EFNA4 EIF4EBP1 EIF6 EMC6 EMC8 EXOSC4 FADD FAM174C FKBPL GFUS HPS6 IMP3 INTS5 JAGN1 KCTD5 KTI12 LMAN2 LRR1 MAD2L1BP MPG MRGBP MRPL36 MRPS12 MRPS34 MTFP1
NPM3 NT5C NXT1 OVCA2 OXLD1 PFN1 PHF23 POP7 PPP1CA PPP1R14B PPP1R35 PPP4C PRELID1 PUSL1 PYM1 RAB5IF RBM42 REEP4 RPP25L RPUSD1 RRS1 SAC3D1 SDF2L1 SDHAF1 SLC10A3
SLC39A1 SLC52A2 SLC61A1 SLX9 SNAPC2 SNRPB SPSB2 SSNA1 THAP11 TIMM29 TMED9 TMEM102 TMEM203 TMEM250 TNIP2 TSR3 UBE2J2 UFSP1 UQCC4 YDJC ZDHHC12 ZNF408 ZNF511 ZNF581 ZNF593
ZNHIT2
